BIOCARTA_BLYMPHOCYTE_PATHWAY
Homo sapiens, MSigDB 2026.2.Hs, BioCarta pathways

B Lymphocyte Cell Surface Molecules. B cells must communicate with their environment to participate in the immune system as the source of antigen-specific immunoglobulins. Cell surface proteins on B cells receive signals from the exterior, adhere to other cells, and transmit signals to other cells. Antigen recognized by a B cell's immunoglobulin is presented in MHC Class II to T cells during B cell activation. Cell surface immunoglobulins are a key to B cell function, assisting in the response of B cells to specific antigen recognized by that cell's immunoglobulin. CD54 (ICAM-1) is an adhesion molecule involved in the binding of B cells to other cell types and LFA-1 is an integrin adhesion protein with two subunits that binds to ICAM. CD35 and CD21 are receptors for complement factors that stimulate the B cell response when complement is activated. CD80 and CD40 bind to T cell proteins (CD28 and CD40L, respectively) to provide costimulatory signals in the B cell-T cell interaction required for B cell activation. CD45 is a protein tyrosine phosphatase that regulates activation of B cells and T cells through dephosphorylation of signaling factors. CD32 is a receptor for IgG Fc, and is also called FcgammaRII. The number of proteins on the surface of B cell proteins indicates the complexity of regulation of B cell activation.

Members (14):
- CD80 (CD80 molecule)
- HLA-DRB5 (major histocompatibility complex, class II, DR beta 5)
- HLA-DRB1 (major histocompatibility complex, class II, DR beta 1)
- HLA-DRB4 (major histocompatibility complex, class II, DR beta 4)
- PTPRC (protein tyrosine phosphatase receptor type C)
- ITGB2 (integrin subunit beta 2)
- HLA-DRB3 (major histocompatibility complex, class II, DR beta 3)
- HLA-DRA (major histocompatibility complex, class II, DR alpha)
- ICAM1 (intercellular adhesion molecule 1)
- CR2 (complement C3d receptor 2)
- FCGR2B (Fc gamma receptor IIb)
- CD40 (CD40 molecule)
- ITGAL (integrin subunit alpha L)
- CR1 (complement C3b/C4b receptor 1 (Knops blood group))
